Organism: Mus musculus
Source: miEAA, miRWalk GO mature

microRNAs (9):
mmu-miR-301b-3p mmu-miR-17-5p mmu-miR-7b-5p mmu-miR-181a-5p mmu-miR-9-5p mmu-miR-324-3p mmu-miR-425-5p mmu-miR-206-3p mmu-miR-1a-3p

microRNA set: GO0060371 regulation of atrial cardiac muscle cell membrane depolarization
